Organism: Homo sapiens
Source: Harmonizome dataset DEPOD Substrates of Phosphatases
Set type: phosphatase
Association: substrate-phosphatase associations from curation of literature and protein informatics databases
Measurement: association by data aggregation

Genes (24):
BAD, CANX, DNM1, DNM1L, DNM2, ELK1, FLNA, GAD1, GAD2, GSK3B, HSPB1, JUN, KSR2, LOC102724652, MAPT, NEFH, NFATC2, PPP1R1A, PPP1R1B, PRKAR2A, RCAN1, SLC10A1, SSH1, VASP

Gene set: PPP3CA
protein phosphatase 3, catalytic subunit, alpha isozyme.  (NCBI Entrez Gene Database, 5530)
Link: http://www.koehn.embl.de/depod/showp.php?gene=PPP3CA
